Organism: Homo sapiens
Source: Enrichr library Rummagene signatures
Set type: gene sets mined from supplementary tables of open-access papers
Resource: https://rummagene.com/

Labelled up (275):
A2M, ABCA1, ABCA5, ABCA6, ABCA9, ACAN, ACOT1, ACOT2, ACTA2, ACVR2A, ADAMTS5, ADRA2A, AEBP1, AGL, ALDH1A1, ALDH1B1, ALDOC, ANGPT1, ANKFN1, ANKRD44, ANKRD50, AP1S2, ARHGEF6, ARRDC4, ASAH1,
ASPA, ATF7IP, ATP6AP2, BTG1, C1QTNF3, C2, CADPS, CES1, CES1P1, CFD, CHMP1B, CLIP4, CLN3, COL11A1, COL12A1, COL8A1, COMP, CORIN, CPNE8, CPXM2, CREG1, CRLF1, CSRP2, CTNS, CTSF,
CTSH, CYP27A1, CYP51A1, CYP7B1, DCP1A, DEPTOR, DHCR24, DHCR7, DIO2, DKK2, DMD, DOCK3, DOCK4, ECM2, EFEMP2, FASN, FAT1, FAT4, FBLN2, FBXO32, FGD6, FMO4, FNDC1, FNIP2, FOSB,
FRY, GALNT1, GAN, GNAQ, GPR180, GRIK2, GRN, GSTM3, H4C1, H4C11, H4C12, H4C13, H4C14, H4C15, H4C16, H4C2, H4C3, H4C4, H4C5, H4C6, H4C8, H4C9, HAPLN3, HDAC9, HEPH,
HES1, HEXA, HEXB, HMCN1, HMGCR, HMGCS1, HSD17B14, HSD17B7, HSDL1, HSPA2, HTRA1, HYDIN, ICAM1, IFRD1, IGF2R, IGFL2, IGFL3, IGFL4, IL7, INHBA, INSIG1, INTU, IRAG1, IRS2, ITGA1,
ITGA11, ITGA4, ITGA8, ITGAV, ITGBL1, ITPR2, JAM2, JCAD, KCNH1, KIDINS220, KIF13B, KIF26B, KLHL24, LAMA2, LDLR, LETMD1, LGALS9, LGALS9B, LGALS9C, LGMN, LIN7A, LMOD1, LONP2, LPIN1, LPP,
LRIG3, LRP1, LRRC66, MAN1C1, MAN2B2, MAOA, MBOAT1, MFGE8, MGP, MKX, MLPH, MMAB, MR1, MSMO1, MTX2, MX1, MX2, MYCBP2, MYLIP, MYLK, NAIP, NEGR1, NEO1, NR2F1, NR4A2,
NR4A3, NRP2, PAG1, PALLD, PANK3, PAPPA, PCDH7, PCDHB13, PCDHB14, PCDHB8, PDE3A, PDE4B, PDE5A, PDGFD, PEPD, PHKA1, PLA2G15, PLEKHH2, PLXDC2, PLXNC1, PODNL1, POSTN, PPIC, PROS1, PRUNE2,
PTGDS, PTGER4, PTN, PTPRK, QTMAN, RAB11FIP2, RAPGEF6, RASSF8, RDH10, RGS2, RNF145, RNF150, RNF152, RNF217, ROR1, RORA, SC5D, SCD, SCPEP1, SDC2, SEL1L3, SELENOM, SEMA5A, SERAC1, SETBP1,
SHC3, SLC17A5, SLC1A3, SLC2A10, SLC39A8, SLC40A1, SLC44A1, SLC44A2, SLC71A1, SLC7A7, SLC8A1, SMIM13, SOD2, SORT1, SOX4, SQLE, ST3GAL5, STMN2, SUGCT, SULF2, SVEP1, SYTL2, TBC1D12, TBC1D2B, TBC1D4,
TCF21, THBS2, TIAM2, TLR4, TMEM200A, TMEM245, TMEM39A, TNFRSF19, TNS3, TRAF5, TRIB2, TRPS1, TSC22D1, TSHZ1, TSPAN18, TTN, UBAC2, VDR, WFDC1, WFS1, ZC2HC1A, ZEB2, ZMAT3, ZNF106, ZNF618

Gene set: PMC9678881-41419 2022 5410 MOESM7 ESM.xlsx-UP-SYMBOL
Study: PMC9678881
